Organism: Mus musculus
Source: miEAA, GO Annotations indirect mature

microRNAs (11):
mmu-miR-132-3p mmu-miR-136-5p mmu-miR-149-5p mmu-miR-181a-5p mmu-miR-22-3p mmu-miR-223-3p mmu-miR-30e-5p mmu-miR-324-3p mmu-miR-362-5p mmu-miR-669f-3p mmu-miR-7b-5p

microRNA set: positive regulation of retrograde dense core granule transport (GO:1901956)
